Organism: Homo sapiens
Source: Enrichr library ARCHS4 IDG Coexp
Set type: genes whose expression correlates most with the named gene across public RNA-seq samples
Resource: http://amp.pharm.mssm.edu/archs4

Genes (299):
KCTD9P6, C1orf54, AC073476.1, LRRC3B, NOTCH3, ZNF146, XPO5, TEX22, ZIC2, TMEM14C, SPARC, ZCCHC14, NSRP1, EXOSC8, CYP51A1P1, MOB3B, FOXF2, HPF1, RFTN2, CCDC102B, ANTXR1, OLIG3, FO538757.2, RP11-501C14.7, AC098828.3,
ZNF98, RPL41, FBXL7, ANO2, NUDT3, KCNE4, INHCAP, RGS16, DTX4, HIGD1B, ZNF625, MAP7D3, C2orf68, PSKH1, TASOR, MUSTN1, AC133141.1, CNTNAP2, COLEC12, SPRY4, TTC3P1, DDR2, DRD5, CCDC3, CYP1B1,
PAX3, PLEKHA5, CTTNBP2NL, GNA14, ZNF738, CCDC160, RPL12P4, GEMIN2, HIC1, CIMAP1C, PMM1, SEM1, MT-ATP8, BOLA2P2, NRIP2, CTC-559E9.13, DFFBP1, KRT18P22, STARD3NL, CDH4, RP11-1109M24.7, RP11-763B22.7, C1QTNF3-AMACR, DACH2, NDC80,
RP11-478C6.5, RP11-334A14.2, RPL9, PIGHP1, MSX1, CTD-2651B20.4, FOXS1, EPHA4, SOX2, UTP14C, PGM3, OPRK1, EVI5, LRRC17, RP11-203I2.2, CACNB2, ADD3, JAM3, TCTN3, NTRK2, GVQW1, NXNL1, SLIT2, NUDT7, NR2F1,
RPL35AP31, RPL12P6, WBP2NL, TVP23C-CDRT4, PMS2P4, NBEAL1, RPL37, ARID2, AC005477.1, PM20D2, KCTD1, HDAC2, PLXDC1, CNTNAP3B, FBXW2, ZBED8, COL4A6, AGO1, NFATC4, TRIL, TMEM94, MARCKS, GDF7, TLK2, RP11-849H4.2,
SLC6A12, PCDH18, WBP11P1, XRCC6P3, RPL23P10, HMGB3P6, SEMA5A, RBMX, HMGB3P20, ADAMTS6, RP11-249L21.4, KLKP1, RPLP1, ADAMTS3, ANGPTL1, TPBG, IFT81, NRARP, FKBP3, HES1, LHFPL6, SMARCAD1, RDH10, CCDC148, MIDEAS,
CYCSP55, MND1, EPHB2, TCN2, PTPN9, TCAF1, PTN, RBMS3, AGA, ATPAF2, TADA1, SLC35F6, AC090958.1, SRGAP2B, ENTREP2, MTCO3P13, KCNT2, RRM1, ITGA8, ATP2B1, VSX1, ECSCR, RP11-325L12.3, UQCC6, ADGRL3,
MID2, STOX1, AP000857.2, LYRM2, CTC-359D24.3, SDK2, ZNF823, PLTP, STK24, RASL12, USP29, TYSND1, FGD6, RFX4, RPF1, RIMKLB, ZNF256, JUN, IGDCC3, TSFM, SLITRK3, NES, ALKBH1, FOLR1, CPLANE2,
JAG1, CCN4, CCL2, HECW2, CCDC167, DACH1, HMGB1P21, SLC9B1, SEMA6D, MECR, BTBD10, RP11-1109M24.14, NELL2, DDX11L8, RP11-95J11.1, UNC5C, PLXNC1, AKR1C4, TMSB15B, PCLAF, APLNR, MORN1, RP11-463D19.2, PXYLP1, DCDC1,
TRAV8-2, CSNK2A2, C17orf58, C2orf80, ZIC1, FAM181A, SLC12A2, SOD1, SEMA6A, SOX1, PPM1H, TUT1, ATP1A2, ZHX1, S100G, GPER1, RP11-608O8.2, TENM4, POU3F2, NDUFB4P11, AL021546.6, RP3-336K20__B.2, POGLUT2P1, CXADR, RP11-345K20.2,
OR6M1, TACC2, ARL4A, SPARCL1, APCDD1, VTI1BP2, GUSBP1, RP11-350D17.3, BEX4, PRTG, NFAT5, ABCA8, TNFRSF19, COL9A1, GPR180, ABCA1, AMMECR1, FAM161A, RPL18P11, TMPOP1, AKAP8, LAMC3, ZNF780B, FAM110B, GNAI3,
ZNF462, RP3-348I23.3, MUSK, R3HCC1L, TCEAL9, PGM5P4, DMRT2, ZNRF3, SENP2, VANGL2, MAML2, C22orf31, AC002069.5, AC026271.5, IL34, MSX2, ABCB7, TAF11, SHC3, NTM, SLC30A10, RPSAP70, PDZD11, ITSN1

Gene list: FZD10 IDG GPCR ARCHS4 coexpression
